microRNA set: AC006011.4
Species: Homo sapiens
Database: miEAA, NPInter precursor

microRNAs (1):
- hsa-mir-181c
